epithelial structure maintenance
Sus scrofa, Gene Ontology annotations

A tissue homeostatic process required for the maintenance of epithelial structure.

Identifier: GO:0010669
Parent terms: is a tissue homeostasis
Child terms with annotated genes: maintenance of gastrointestinal epithelium (14)
Aspect: biological process
Evidence codes: IBA biological aspect of ancestor; IEA electronic annotation

Genes annotated directly (3):
- CXADR (CXADR Ig-like cell adhesion molecule): involved in, IEA
- ILDR1 (immunoglobulin like domain containing receptor 1): involved in, IEA
- LSR (lipolysis stimulated lipoprotein receptor): involved in, IEA

Genes annotated directly: involved in, IBA (4):
FRAS1, FREM1, FREM2, PRRC1

Further genes annotated to more specific terms (14):
TLR4, INAVA, TFF3, IL10RA, TFF1, TFF2, SOX9, PBLD, RBP4, CRACD, TLR9, HSPB1, VSIG1, STRAP
